Organism: Canis lupus familiaris
Source: Gene Ontology annotations
Aspect: molecular function
Evidence codes: IEA electronic annotation

Genes annotated directly: enables, IEA (7):
SLC13A1 SLC13A2 SLC13A3 SLC13A4 SLC13A5 SLC5A9 SLC6A20

Further genes annotated to more specific terms (61):
SLC28A3, SLC1A3, SLC18A2, SLC4A7, SLC6A13, SLC6A4, A0A8I3MH62, SLC5A10, SLC6A11, SLC6A1, SLC34A2, SLC38A7, SLC6A3, MFSD2A, SLC5A11, A0A8I3MH80, SLC34A3, SLC6A8, SLC1A7, SLC38A2, SLC6A2, SLC10A3, SLC6A12, SLC6A18, SLC6A9,
SLC5A5, SLC4A10, LOC607647, SLC20A1, SLC6A14, SLC5A4, SLC5A1, SLC6A7, SLC5A3, SLC5A6, SLC12A2, SLC4A9, SLC18A1, SLC23A1, SLC10A2, SLC4A8, SLC5A8, SLC1A6, SLC10A4, SLC34A1, SLC4A4, SLC29A1, SLC1A1, SLC5A12, SLC12A1,
SLC6A15, SLC6A6, SLC38A4, SLC5A7, SLC10A6, SLC12A3, SLC6A5, SLC4A5, SLC1A2, SLC5A2, SLC10A1

GO term: solute:sodium symporter activity
Enables the transfer of a solute or solutes from one side of a membrane to the other according to the reaction: solute(out) + Na+(out) = solute(in) + Na+(in).
Identifier: GO:0015370
Parent terms: is a sodium ion transmembrane transporter activity; is a solute:monoatomic cation symporter activity
Child terms with annotated genes: amino acid:sodium symporter activity (21); choline:sodium symporter activity (1); neurotransmitter:sodium symporter activity (1); organic acid:sodium symporter activity (30); myo-inositol:sodium symporter activity (1); D-glucose:sodium symporter activity (8); nucleoside:sodium symporter activity (4); sodium:phosphate symporter activity (4); sodium:bicarbonate symporter activity (6); sodium-dependent multivitamin transmembrane transporter activity (1); potassium:sodium symporter activity (3); monoatomic anion:sodium symporter activity (16); sodium:sulfate symporter activity (1); purine-specific nucleoside:sodium symporter activity (1); lysophospholipid:sodium symporter activity (1)
